microRNA set: AC004893.11
Species: Homo sapiens
Database: miEAA, NPInter mature

microRNAs (10):
hsa-miR-30e-3p hsa-miR-876-5p hsa-miR-151a-3p hsa-miR-30b-3p hsa-miR-10a-3p hsa-miR-10b-3p hsa-miR-3167 hsa-miR-106a-3p hsa-miR-30d-3p hsa-miR-339-5p
